GO0033601 positive regulation of mammary gland epithelial cell proliferation
Homo sapiens, miEAA, miRWalk GO mature

microRNAs (47):
- hsa-let-7b-5p
- hsa-miR-193b-3p
- hsa-miR-183-5p
- hsa-miR-26a-5p
- hsa-miR-96-5p
- hsa-miR-19b-1-5p
- hsa-miR-296-3p
- hsa-miR-16-5p
- hsa-miR-365a-3p
- hsa-miR-18a-5p
- hsa-miR-106b-5p
- hsa-miR-30c-5p
- hsa-let-7f-5p
- hsa-miR-520b-3p
- hsa-miR-92a-3p
- hsa-miR-10a-5p
- hsa-miR-302c-3p
- hsa-miR-17-5p
- hsa-miR-302a-3p
- hsa-let-7b
- hsa-miR-16-1-3p
- hsa-miR-125b-5p
- hsa-miR-15a-5p
- hsa-miR-760
- hsa-miR-34a-5p
- hsa-miR-425-5p
- hsa-miR-449a
- hsa-miR-155-5p
- hsa-miR-15b-5p
- hsa-miR-195-5p
- hsa-miR-1-3p
- hsa-miR-205-5p
- hsa-miR-93-5p
- hsa-miR-196a-5p
- hsa-miR-425-3p
- hsa-miR-503-5p
- hsa-miR-9-5p
- hsa-miR-26b-5p
- hsa-miR-20a-5p
- hsa-miR-34b-3p
- hsa-miR-424-5p
- hsa-miR-296-5p
- hsa-miR-374b-5p
- hsa-miR-338-3p
- hsa-miR-93-3p
- hsa-miR-542-5p
- hsa-miR-19a-3p
